Organism: Homo sapiens
Source: Alliance of Genome Resources disease annotations
Evidence codes: IAGP association of genotype and phenotype

Associated genes (1):
- KDM6B (lysine demethylase 6B): implicated, IAGP

Disease: Stolerman neurodevelopmental syndrome
A syndrome that is characterized by developmental delay, often with motor and speech delay, mildly impaired intellectual development (in most patients), learning difficulties, and behavioral abnormalities, including autism spectrum disorder and that has material basis in heterozygous mutation in the KDM6B gene on chromosome 17p13.
Identifier: DOID:0081443
Synonyms: KDM6B-RELATED CONDITION; KDM6B-RELATED DISORDERS; NEDCFSA; NEDSST; Neurodevelopmental Disorder with Coarse Facies and Mild Distal Skeletal Abnormalities
Parent terms: is a syndrome; is a Facies; is a Neurodevelopmental Disorders; is a Musculoskeletal Abnormalities
